ppp
Homo sapiens, Harmonizome dataset GeneRIF Biological Term Annotations

Set type: biological term
Association: gene-biological term associations from literature-supported statements describing functions of genes
Measurement: association by literature curation

Genes (8):
TP53 GATA1 IGF1R IL20 MAPK15 IL24 CYP2B6 SCNN1B
